# hypophosphatasia

Organism: Saccharomyces cerevisiae S288C
Source: Alliance of Genome Resources disease annotations
Evidence codes: IEA electronic annotation; ISS sequence or structural similarity

A syndrome characterized by disruption of mineralization of bones and teeth that has material basis in mutation in the ALPL gene on chromosome 1p36.12.

Associated genes (1):
- PHO8 (alkaline phosphatase PHO8): implicated via orthology, IEA based on ALPL (Hsa) | implicated, ISS based on ALPP (Hsa) PMID:25860149

Identifier: DOID:14213
Synonyms: deficiency of alkaline phosphatase; hypophosphatasias
Parent terms: is a autosomal genetic disease; is a syndrome; is a metal metabolism disorder
Child terms with annotated genes: adult hypophosphatasia (1); infantile hypophosphatasia (1); childhood hypophosphatasia (1)
